Cell type: L cell, Intestine
Species: Mus musculus
Database: CellMarker 2.0
Papers: Clump sequencing exposes the spatial expression programs of intestinal secretory cell. Nature communications 2021 (PMID 34031373)
Tissue: Intestine
Condition: normal

Marker genes (2):
- Pyy (peptide YY): experiment (PMID 34031373)
- Gcg (glucagon): experiment (PMID 34031373)
